DLGAP2
Homo sapiens, Harmonizome dataset Pathway Commons Protein-Protein Interactions

discs, large (Drosophila) homolog-associated protein 2. The product of this gene is a membrane-associated protein that may play a role in synapse organization and signalling in neuronal cells. This gene is biallelically expressed in the brain, however, only the paternal allele is expressed in the testis (PMID:18055845). Alternatively spliced transcript variants encoding different isoforms have been identified. [provided by RefSeq, Jun 2014] (NCBI Entrez Gene Database, 9228)

Link: http://www.ncbi.nlm.nih.gov/gene/9228
Set type: interacting protein
Association: protein-protein associations from low-throughput or high-throughput protein-protein interaction data
Measurement: association by data aggregation

Genes (21):
- ABL1 (ABL proto-oncogene 1, non-receptor tyrosine kinase)
- ADRB1 (adrenoceptor beta 1)
- CNKSR2 (connector enhancer of kinase suppressor of Ras 2)
- CRK (CRK proto-oncogene, adaptor protein)
- DGCR6 (DiGeorge syndrome critical region gene 6)
- DLG1 (discs large MAGUK scaffold protein 1)
- DLG4 (discs large MAGUK scaffold protein 4)
- DLGAP1 (DLG associated protein 1)
- FYN (FYN proto-oncogene, Src family tyrosine kinase)
- GRB2 (growth factor receptor bound protein 2)
- GRK5 (G protein-coupled receptor kinase 5)
- LRRC7 (leucine rich repeat containing 7)
- NCK1 (NCK adaptor protein 1)
- NLGN4X (neuroligin 4 X-linked)
- NOS1 (nitric oxide synthase 1)
- PIK3R1 (phosphoinositide-3-kinase regulatory subunit 1)
- SHANK2 (SH3 and multiple ankyrin repeat domains 2)
- SHANK3 (SH3 and multiple ankyrin repeat domains 3)
- SORBS2 (sorbin and SH3 domain containing 2)
- SRC (SRC proto-oncogene, non-receptor tyrosine kinase)
- TSPOAP1 (TSPO associated protein 1)
